prenylated protein tyrosine phosphatase activity (GO:0004727)
Mus musculus, miEAA, GO Annotations indirect mature

microRNAs (1):
mmu-miR-669f-3p
